# HLFA LUNG

Organism: Homo sapiens
Source: Enrichr library Cancer Cell Line Encyclopedia
Set type: genes highly expressed in a cancer cell line relative to other lines
Resource: https://portals.broadinstitute.org/ccle/home

Genes (115):
- ACTG2 (actin gamma 2, smooth muscle)
- ACVRL1 (activin A receptor like type 1)
- ADAMTS2 (ADAM metallopeptidase with thrombospondin type 1 motif 2)
- ADAMTS5 (ADAM metallopeptidase with thrombospondin type 1 motif 5)
- ADAMTS8 (ADAM metallopeptidase with thrombospondin type 1 motif 8)
- ADH1B (alcohol dehydrogenase 1B (class I), beta polypeptide)
- ANKRD35 (ankyrin repeat domain 35)
- ANO4 (anoctamin 4)
- ARID5B (AT-rich interaction domain 5B)
- B3GALT2 (beta-1,3-galactosyltransferase 2)
- BDKRB1 (bradykinin receptor B1)
- BDKRB2 (bradykinin receptor B2)
- BDNF-AS (BDNF antisense RNA)
- CASS4 (Cas scaffold protein family member 4)
- CCL8 (C-C motif chemokine ligand 8)
- CD248 (CD248 molecule)
- CDH6 (cadherin 6)
- CEMIP (cell migration inducing hyaluronidase 1)
- CHRM2 (cholinergic receptor muscarinic 2)
- CLDN11 (claudin 11)
- CLEC3B (C-type lectin domain family 3 member B)
- CNN1 (calponin 1)
- COX7A1 (cytochrome c oxidase subunit 7A1)
- CPED1 (cadherin like and PC-esterase domain containing 1)
- CSDC2 (cold shock domain containing C2)
- CTSK (cathepsin K)
- DCN (decorin)
- DDIT4L (DNA damage inducible transcript 4 like)
- DENND2A (DENN domain containing 2A)
- DSEL (dermatan sulfate epimerase like)
- EMILIN1 (elastin microfibril interfacer 1)
- F2RL2 (coagulation factor II thrombin receptor like 2)
- FAM162B (family with sequence similarity 162 member B)
- FBLN5 (fibulin 5)
- FGF5 (fibroblast growth factor 5)
- FGF7 (fibroblast growth factor 7)
- FGL2 (fibrinogen like 2)
- FIBIN (fin bud initiation factor homolog)
- FOXF1 (forkhead box F1)
- FRMPD4 (FERM and PDZ domain containing 4)
- GALNT15 (polypeptide N-acetylgalactosaminyltransferase 15)
- GJD3 (gap junction protein delta 3)
- GSTM5 (glutathione S-transferase mu 5)
- HGF (hepatocyte growth factor)
- HSD17B2 (hydroxysteroid 17-beta dehydrogenase 2)
- HSPB6 (heat shock protein family B (small) member 6)
- IGFBP5 (insulin like growth factor binding protein 5)
- IL12A (interleukin 12A)
- INMT (indolethylamine N-methyltransferase)
- IRAG1 (inositol 1,4,5-triphosphate receptor associated 1)
- KCNE1 (potassium voltage-gated channel subfamily E regulatory subunit 1)
- KRTAP1-5 (keratin associated protein 1-5)
- LAMA2 (laminin subunit alpha 2)
- LDB2 (LIM domain binding 2)
- LMOD1 (leiomodin 1)
- LOC100506175
- LOC100507165
- LOC255480
- LOC400550
- LOC404266
- LRRC17 (leucine rich repeat containing 17)
- LRRN4CL (LRRN4 C-terminal like)
- MAGI2-AS3 (MAGI2 antisense RNA 3)
- MAP10 (microtubule associated protein 10)
- MAP1A (microtubule associated protein 1A)
- MASP1 (MBL associated serine protease 1)
- MBNL1-AS1 (MBNL1 antisense RNA 1)
- MGARP (mitochondria localized glutamic acid rich protein)
- MMP19 (matrix metallopeptidase 19)
- MRGPRF (MAS related GPR family member F)
- MUSK (muscle associated receptor tyrosine kinase)
- NCKAP5 (NCK associated protein 5)
- NEXN-AS1 (NEXN antisense RNA 1)
- NFASC (neurofascin)
- NTF3 (neurotrophin 3)
- OR10A3 (olfactory receptor family 10 subfamily A member 3)
- OSR1 (odd-skipped related transcription factor 1)
- PAMR1 (peptidase domain containing associated with muscle regeneration 1)
- PCDH18 (protocadherin 18)
- PCDHGA10 (protocadherin gamma subfamily A, 10)
- PDCD1LG2 (programmed cell death 1 ligand 2)
- PDE5A (phosphodiesterase 5A)
- PDGFRA (platelet derived growth factor receptor alpha)
- PDGFRB (platelet derived growth factor receptor beta)
- PEAR1 (platelet endothelial aggregation receptor 1)
- PLA2G5 (phospholipase A2 group V)
- PODN (podocan)
- PRKG2 (protein kinase cGMP-dependent 2)
- PSG4 (pregnancy specific beta-1-glycoprotein 4)
- PTGS1 (prostaglandin-endoperoxide synthase 1)
- SCN9A (sodium voltage-gated channel alpha subunit 9)
- SGCD (sarcoglycan delta)
- SGIP1 (SH3GL interacting endocytic adaptor 1)
- SH2D5 (SH2 domain containing 5)
- SHISA3 (shisa family member 3)
- SLC4A4 (solute carrier family 4 member 4)
- SMIM43 (small integral membrane protein 43)
- SPON2 (spondin 2)
- SVEP1 (sushi, von Willebrand factor type A, EGF and pentraxin domain containing 1)
- TBX5 (T-box transcription factor 5)
- TCF21 (transcription factor 21)
- TMEM119 (transmembrane protein 119)
- TMEM130 (transmembrane protein 130)
- TMEM35A (transmembrane protein 35A)
- TMTC1 (transmembrane O-mannosyltransferase targeting cadherins 1)
- TNFRSF11B (TNF receptor superfamily member 11b)
- TRHDE (thyrotropin releasing hormone degrading enzyme)
- TRPA1 (transient receptor potential cation channel subfamily A member 1)
- TRPC6 (transient receptor potential cation channel subfamily C member 6)
- TSLP (thymic stromal lymphopoietin)
- WFDC1 (WAP four-disulfide core domain 1)
- WFDC21P (WAP four-disulfide core domain 21, pseudogene)
- WNT16 (Wnt family member 16)
- WNT5B (Wnt family member 5B)
- ZFPM2 (zinc finger protein, FOG family member 2)
